# PMC10025425-mmc3.xlsx-TLK2 CNCR2-gene TLK2

Organism: Homo sapiens
Source: Enrichr library Rummagene kinases
Set type: gene sets mined from supplementary tables of open-access papers
Resource: https://rummagene.com/

Genes (210):
GYS1, CRMP1, HNRNPH1, RPL31, CNTN1, DYNC1H1, H2BC13, ILF2, KRT1, RPL29, KIF5C, RACK1, PABPC3, DLD, CPSF1, ILF3, HSPA1B, RPL35A, IGF2BP2, RBMX, COX20, HNRNPCL2, EDIL3, VIM, CAPRIN1,
SPATA19, COPA, DHX30, PPP1CB, KIF2A, CTNNA2, VGF, RTCB, HNRNPA2B1, CKAP4, AP2M1, PDHB, DDX6, SRSF1, KRT6B, ANK2, AGL, DPYSL3, KRT6A, RPS19, IGF2BP1, PPFIA2, PCMT1, CLIP2, TRIM21,
SRP14, HNRNPH3, PABPC1, RPL3, UPRT, EIF3L, NPM1, PDGFD, EIF3A, AP2B1, HNRNPA0, H2AC7, TUBB2B, H1-4, RPS20, EBF3, RPL14, HNRNPCL4, PRKRA, DCX, ELAVL4, RPS7, DSP, RPL8, G3BP2,
KRT9, HNRNPA1, RPLP0P6, HNRNPA1L3, AP2S1, RPS16, RPLP0, HNRNPU, EIF3M, SPTBN1, PPP1R12A, KIDINS220, MAP1B, EIF4G1, MATR3, RPL18, RPS14, RPL12, ACTB, RPL13, HSP90AB1, RPS9, SFXN3, PRSS2, RPS8,
DDX5, EPB41L3, CCDC88A, RPS15A, IGF2BP3, HSPA9, RPS6, ATP5F1B, PPIA, MCCC2, RPL28, GSTP1, HACD3, SRGAP2, DHX9, ALYREF, HNRNPC, PHB1, ACOT7, RPL22, MAP1A, HNRNPL, KIF21A, TUBB, YWHAG,
RPS3A, KRT6C, SH3GLB1, BTBD10, PRSS3P2, RPL10A, GTF2I, DLST, RNF214, CNTNAP1, GAP43, SMARCA4, TP53BP1, LRSAM1, PABPC4, DPYSL2, NCAM2, AP2A1, RPL18A, HSPA8, GYG1, NEFL, EPM2A, DDX17, NEFM,
IMMT, RPS5, NUCLEOLIN, SPTAN1, PRPH, TUBB3, YBX1, PHB2, NAA50, TLK2, SSBP1, ATP5F1A, SYNCRIP, HNRNPA1L2, MAP2, RPS11, TAF15, CIRBP, PCCA, OGDH, RPL27, PCCB, SFPQ, HNRNPA3, MYH14,
SNRPD2, CLIP1, HSP90AB3P, PDHA1, RPL7, HNRNPCL1, RPS2, RPS13, RPL17, CAPZA1, FUS, RPS4X, DOCK10, RPL13A, KLC1, RPL11, TUBA1A, CLTC, PRSS3, INA, HNRNPD, EML1, TUBB4A, HNRNPK, EIF3B,
ELAVL2, NDEL1, SMARCC2, RPS3, HNRNPAB, STAC3, PRDX2, PRSS1, RPS18, MTCL3

Study: PMC10025425
